# MP_ENHANCED_LEUKOCYTE_TETHERING_OR_ROLLING

Organism: Mus musculus
Source: MSigDB 2026.2.Mm, Mammalian Phenotype Ontology

enhancement of the transient adhesive interactions between leukocytes and endothelial cells lining blood vessels mediated primarily by selectins and which are typically the first step in cellular extravasation

Members (9):
Sele, Arhgap25, Nos3, Edil3, Nos1, Adora2b, Adam17, Itgal, Glg1

Exact source: MP:0020333
